Phenotype: abnormal termination of RNA polymerase III transcription
Species: Schizosaccharomyces pombe
Database: PomBase single-locus phenotype annotations
Description: A cell phenotype observed in the vegetative growth phase of the life cycle in which the termination of RNA transcription RNA polymerase III from a DNA template is abnormal.
Identifier: FYPO:0006983
Synonyms: abnormal RNA polymerase III transcription termination; abnormal termination of RNA polymerase III transcription during vegetative growth; abnormal transcription termination from Pol III promoter; abnormal transcription termination from RNA polymerase III promoter
Parent terms: is a abnormal transcription termination

Genes whose perturbation gives this phenotype (4):
- rpc11 (DNA-directed RNA polymerase III core subunit Rpc11): rpc11-F32S (amino_acid_mutation, Not assayed or wild type, reporter gene assay) PMID:21450810
- rpc2 (DNA-directed RNA polymerase III core subunit Rpc2): rpc2-T466I (amino_acid_mutation, Not assayed or wild type, reporter gene assay) PMID:21450810
- rpc37 (DNA-directed RNA polymerase III complex subunit Rpc37): rpc37-V189D (amino_acid_mutation, Not assayed or wild type, reporter gene assay) PMID:31294478
- sen1 (helicase Sen1): sen1delta (deletion, Chromatin immunoprecipitation experiment) PMID:31294478
